Organism: Homo sapiens
Source: Enrichr library DepMap WG CRISPR Screens Sanger CellLines 2019
Set type: genes whose CRISPR knockout reduces the fitness of a cancer cell line
Resource: https://depmap.org/

Genes (340):
MARCHF5, MIS18BP1, TUBG2, CHCHD3, FDPS, POTEE, PAQR8, USP8, ITPK1, PFKFB2, TXNRD1, MRPL50, AHCYL1, PLG, SVBP, XRN1, CEP192, KAT5, PSMC5, FAF2, FAM86C1P, CCDC107, SLC25A38, MCL1, FBXO11,
FAR2, VHL, FMC1-LUC7L2, MVD, DOCK4, CTAG1B, RPN1, SNAP23, EIF1AY, CHMP5, FAM204A, BCAP29, GPX4, GABPB1, POLR1D, GAPDH, TCERG1, NBAS, PGP, ERCC6-PGBD3, SPRR2G, KDM2A, STIL, PLS3, ENO1,
GFPT1, STX5, HDAC2, PRDM10, CAND1, HIRA, BORA, CNOT1, CDK6, SASS6, ACLY, ACTR3C, HNRNPA1, GYPE, NAMPT, RAB7A, RFPL4A, SLC20A1, PIN4, CD3D, VPS37A, TMEM167A, TMX2, ZNF705G, SEL1L,
H2BC12, FAHD2B, GPI, CUL1, ATP5F1C, IGLON5, XCL1, PDGFRA, PIK3CA, TRERF1, NCOR1, WDR24, ACTR8, CDCA5, CRIPTO, PGK1, IER3IP1, KRTAP5-5, ACACA, RFC1, XPOT, EZH2, HSPD1, RRAGA, SFTA2,
WDR7, GPR61, CCNL1, IRS2, H3C11, MAPK14, VCX2, MRPL17, EIF3K, TOE1, MCTS1, AP1S2, COA5, SLC4A2, SLC7A5, CYCS, UPK3BL1, ARID4B, COX7C, DNAJB6, CDK2, GMNN, BTF3, ZNF217, DNAJA1,
AGAP6, YIPF3, ZBTB14, KRTAP4-4, RPN2, UBA6, LLPH, CDCA2, NAA25, CDAN1, MGRN1, SNRPA, CITED2, FERMT2, CCDC51, KLRC2, CFLAR, ZNF273, RHOT1, PPP1R15B, TRAM1L1, HSP90B1, H2BC21, AMD1, FTH1,
SUZ12, GNB1L, RARS2, IGF1R, ZNF98, MIX23, CASTOR3P, SART1, WAPL, RTEL1, ZNF143, GSTA5, NAIP, IPPK, WNK1, HNRNPM, PGAM1, RPL10, AKTIP, ATP2B1, BIRC6, BUD13, SLC19A2, USP36, VPS16,
ATRN, FASN, RSRC2, POTED, H2BC26, YARS2, FPGS, NFYA, PFAS, EIF3L, KRTAP19-7, NHERF4, DNM1L, KRTAP4-8, DNAJC11, ALG10, KANSL1, MRPS17, ZSWIM8, PLAC9, CLASRP, EXTL3, DEFB4A, CEP120, AK2,
SRP14, ARMC5, MRGBP, ZNF141, INO80B, CTPS1, HK2, BDP1, YY1, RSU1, KRTAP12-4, CAD, SEC61B, BPTF, AK4, WAC, CSTF1, ITGAV, TELO2, MRPL47, E4F1, SDHD, TAF13, OSTC, LYZL2,
ZC3H18, SEC62, RRP36, SLC38A2, KEAP1, NOP53, PIH1D2, RSPH10B, YWHAE, FAM25A, CTAG1A, EIF2B1, CLEC18B, F8A3, FBXO9, WBP1, RBM28, PFN1, PPP6R3, RBM10, NADK, COXFA4, SURF4, IDI1, H2AB1,
HGS, LMNA, HYOU1, PRAC1, CEP350, MARCHF6, H2AZ1, TRA2B, CCDC12, OCM2, ZNF730, EP300, KIAA2013, ITM2B, WDR74, PSMD8, EBI3, PARVA, GFER, NACA, AP1G1, FURIN, BAK1, NFYB, RDM1,
H2BC5, SLC7A1, SRPRB, SYVN1, ING3, COX6A1, FAM91A1, PTMA, MMGT1, HMGB3, RILP, GOT1, MIMS1, MRGPRX3, PRKACA, RHBDF1, SMG7, LIMS4, PTBP1, TBCC, SARS2, SFSWAP, DRD5, NOP2, COX6B1,
TIMM23, TTF1, STRADB, SLC25A5, KRTAP4-7, EIF4G1, EPC2, PRKAR1A, CHD4, NFRKB, RHOXF2B, POTEG, ACTB, RPL26L1, ATL2, GATAD2A, CNOT9, PPP2R3C, IPO7, MTAP, ZNF236, MRPS34, USP17L10, KLF16, SMIM3,
KRTAP9-6, DNAJC9, RALBP1, DEFB128, ZNF85, PSMG2, SLC16A3, PDS5A, NAA30, DIS3, PAXBP1, ALG10B, LIMS1, DCP2, CTAGE9

Set: OACM5.1 C
